Gene set: BL713 (NCOA6)
Species: Homo sapiens
Database: Harmonizome dataset NURSA Protein Complexes
Set type: protein complex
Association: protein-protein complex associations by identification of protein in complex recovered using IP-MS
Measurement: protein complex by immuno-precipitation followed by mass spectrometry

Genes (141):
UTP18, MKI67, RUVBL1, PTBP1, HNRNPK, FHL3, NPHP4, ARHGEF1, TACC3, PSMD1, U2AF1, TUBA1C, MSH2, WRNIP1, DDX3X, ZC3H13, SMARCA4, TOP2B, HSPA5, PSMD3, EPB41L2, GTF3C2, TRIM28, CCT4, HSPD1,
RFC3, INTS1, RPGRIP1L, NIPBL, DEK, CPSF1, WDR5, TOP2A, PSMC5, PSMC6, HSPA2, RPL7, NUMA1, GTF2I, EEF1A2, DDX17, UBA52, CPSF3, FIP1L1, PCBP1, CCT3, DDX39A, SMARCC2, CHD9, RPA1,
RXRB, RUVBL2, PSMD13, TUBB2A, HSPBAP1, HSPA6, NCOR1, RPRD2, CCT5, DDX21, PRPF6, PTER, RPLP0, SMC1A, PAXIP1, PSMD4, ASH2L, PTBP2, LDHA, NPM1, PSMC4, HSPA1L, HCFC1, HDAC1, CLASP2,
ANLN, PSMD8, EEF1A1, HACL1, TTC24, TUBA3E, CDC5L, CSTF3, GTF3C1, PSMC1, TCOF1, CHTF18, HSPA8, DIAPH2, MAPRE2, SNRNP200, DHX57, CPSF2, DSP, NELFCD, PRPF19, RFC4, TUBB4B, PSMC2, PUM3,
PSMD5, KDM3B, BCAS2, TUBB, LMNA, PRPF31, PCBP2, NUDT8, MATR3, RACGAP1, RFC2, PARP1, RBBP5, CMAS, HSD17B4, NACC1, SYNCRIP, NSUN2, VASP, NCOA6, PUF60, CIZ1, CLTC, POLR3C, DDX5,
WTAP, BLM, MAD1L1, HSPA1B, HNRNPU, ATG16L1, RBM15B, KIF23, ACTG2, RPS3, ACTG1, NONO, CBLL1, TUBB6, DDX52, PSMD11
